Gene set: beta3
Organism: Homo sapiens
Source: Harmonizome dataset GeneRIF Biological Term Annotations
Set type: biological term
Association: gene-biological term associations from literature-supported statements describing functions of genes
Measurement: association by literature curation

Genes (125):
- ACE (angiotensin I converting enzyme)
- ADAM12 (ADAM metallopeptidase domain 12)
- ADRB1 (adrenoceptor beta 1)
- ADRB3 (adrenoceptor beta 3)
- APOA1 (apolipoprotein A1)
- ATP1A1 (ATPase Na+/K+ transporting subunit alpha 1)
- ATP1B3 (ATPase Na+/K+ transporting subunit beta 3)
- BCAR1 (BCAR1 scaffold protein, Cas family member)
- BMP7 (bone morphogenetic protein 7)
- CACNB3 (calcium voltage-gated channel auxiliary subunit beta 3)
- CAPN1 (calpain 1)
- CCN1 (cellular communication network factor 1)
- CCN2 (cellular communication network factor 2)
- CD44 (CD44 molecule (IN blood group))
- CDH2 (cadherin 2)
- CFTR (CF transmembrane conductance regulator)
- CHRNA3 (cholinergic receptor nicotinic alpha 3 subunit)
- CHRNA6 (cholinergic receptor nicotinic alpha 6 subunit)
- CHRNA7 (cholinergic receptor nicotinic alpha 7 subunit)
- CHRNB3 (cholinergic receptor nicotinic beta 3 subunit)
- CHRNB4 (cholinergic receptor nicotinic beta 4 subunit)
- CRK (CRK proto-oncogene, adaptor protein)
- CRYAB (crystallin alpha B)
- CSK (C-terminal Src kinase)
- CXADR (CXADR cell adhesion molecule)
- CXCR4 (C-X-C motif chemokine receptor 4)
- DCN (decorin)
- DOCK1 (dedicator of cytokinesis 1)
- DOK1 (docking protein 1)
- EGF (epidermal growth factor)
- EGFR (epidermal growth factor receptor)
- F2R (coagulation factor II thrombin receptor)
- F2RL3 (F2R like thrombin or trypsin receptor 3)
- FBLIM1 (filamin binding LIM protein 1)
- FCGR2A (Fc gamma receptor IIa)
- FERMT2 (FERM domain containing kindlin 2)
- FERMT3 (FERM domain containing kindlin 3)
- FGG (fibrinogen gamma chain)
- FKBP4 (FKBP prolyl isomerase 4)
- FKBP5 (FKBP prolyl isomerase 5)
- FOXC2 (forkhead box C2)
- GABRA1 (gamma-aminobutyric acid type A receptor subunit alpha1)
- GABRB1 (gamma-aminobutyric acid type A receptor subunit beta1)
- GABRB3 (gamma-aminobutyric acid type A receptor subunit beta3)
- GABRE (gamma-aminobutyric acid type A receptor subunit epsilon)
- GABRG2 (gamma-aminobutyric acid type A receptor subunit gamma2)
- GAL3ST2 (galactose-3-O-sulfotransferase 2)
- GNA15 (G protein subunit alpha 15)
- GNB3 (G protein subunit beta 3)
- GP1BA (glycoprotein Ib platelet subunit alpha)
- GP1BB (glycoprotein Ib platelet subunit beta)
- GP6 (glycoprotein VI platelet)
- HRH1 (histamine receptor H1)
- HTR2A (5-hydroxytryptamine receptor 2A)
- HTR2C (5-hydroxytryptamine receptor 2C)
- IBSP (integrin binding sialoprotein)
- IGF1 (insulin like growth factor 1)
- ILK (integrin linked kinase)
- IPO5 (importin 5)
- IRS1 (insulin receptor substrate 1)
- ITGA1 (integrin subunit alpha 1)
- ITGA2 (integrin subunit alpha 2)
- ITGA2B (integrin subunit alpha 2b)
- ITGA4 (integrin subunit alpha 4)
- ITGA5 (integrin subunit alpha 5)
- ITGAV (integrin subunit alpha V)
- ITGB1 (integrin subunit beta 1)
- ITGB3 (integrin subunit beta 3)
- JAM3 (junctional adhesion molecule 3)
- KDR (kinase insert domain receptor)
- LAMA3 (laminin subunit alpha 3)
- LAMB3 (laminin subunit beta 3)
- LAMC2 (laminin subunit gamma 2)
- LIF (LIF interleukin 6 family cytokine)
- MAPK1 (mitogen-activated protein kinase 1)
- MAPK14 (mitogen-activated protein kinase 14)
- MARCKS (myristoylated alanine rich protein kinase C substrate)
- MIR150 (microRNA 150)
- MIR802 (microRNA 802)
- MMP2 (matrix metallopeptidase 2)
- MTHFR (methylenetetrahydrofolate reductase)
- MYC (MYC proto-oncogene, bHLH transcription factor)
- MYLK (myosin light chain kinase)
- NEDD9 (neural precursor cell expressed, developmentally down-regulated 9)
- NFATC1 (nuclear factor of activated T cells 1)
- NRP1 (neuropilin 1)
- NTSR1 (neurotensin receptor 1)
- P2RY12 (purinergic receptor P2Y12)
- PAX6 (paired box 6)
- PLAUR (plasminogen activator, urokinase receptor)
- PLEC (plectin)
- PLEK (pleckstrin)
- PON1 (paraoxonase 1)
- PON2 (paraoxonase 2)
- PSCA (prostate stem cell antigen)
- PTK2B (protein tyrosine kinase 2 beta)
- PTTG1 (PTTG1 regulator of sister chromatid separation, securin)
- PXK (PX domain containing serine/threonine kinase like)
- RAC1 (Rac family small GTPase 1)
- RPL7 (ribosomal protein L7)
- SCN3B (sodium voltage-gated channel beta subunit 3)
- SDC1 (syndecan 1)
- SHC1 (SHC adaptor protein 1)
- SLC6A4 (solute carrier family 6 member 4)
- SPARC (secreted protein acidic and cysteine rich)
- SPI1 (Spi-1 proto-oncogene)
- SPP1 (secreted phosphoprotein 1)
- SPRY4 (sprouty RTK signaling antagonist 4)
- SRC (SRC proto-oncogene, non-receptor tyrosine kinase)
- TGFB1 (transforming growth factor beta 1)
- TGFB2 (transforming growth factor beta 2)
- TGFB3 (transforming growth factor beta 3)
- TGFBI (transforming growth factor beta induced)
- TLN1 (talin 1)
- TLR2 (toll like receptor 2)
- TNC (tenascin C)
- TNF (tumor necrosis factor)
- TNPO1 (transportin 1)
- TTC1 (tetratricopeptide repeat domain 1)
- VAV1 (vav guanine nucleotide exchange factor 1)
- VAV3 (vav guanine nucleotide exchange factor 3)
- VEGFA (vascular endothelial growth factor A)
- VIM (vimentin)
- VTN (vitronectin)
- VWF (von Willebrand factor)
